Transcription factor: Zfp94 (zinc finger protein 94)
Species: Mus musculus
Database: DoRothEA, low-confidence levels D and E
Confidence scale: A (highest, curated) to E (lowest, predicted from motifs or co-expression)

Confidence E, positive mode of regulation (260):
1110059G10Rik, 2700049A03Rik, 5730455P16Rik, Aasdh, Abraxas2, Actr8, Adnp, Aggf1, Airim, Alg11, Alkbh8, Ap3m1, Ap5m1, Apc, Appbp2, Aqr, Arid1a, Arid4b, Armcx5, Arpin, Asb7, Asb8, Aste1, Asxl2, Atmin,
Atrn, Atxn7l3b, Baz1b, Bicral, Birc6, Bod1l, Bptf, Brcc3, Btbd7, Bud13, Casp8ap2, Cbll1, Cdc23, Cdc40, Cdc5l, Cep295, Champ1, Chd8, Ciao1, Cog2, Coil, Commd2, Coq7, Cox11, Crnkl1,
Ctr9, Cul2, Cul5, D17H6S53E, Dbr1, Dbt, Dclre1a, Dclre1b, Dcp1a, Ddx23, Dhfr, Dis3l, Dmxl1, Dnajc14, Dnajc24, Dpp8, Dstyk, Dync1li2, Edrf1, Eif2ak4, Eif2b1, Ep300, Ercc4, Esco1, Exd2,
Exo5, Fam120b, Fam193a, Fam217b, Fastkd3, Fbxo38, Fbxw2, Fech, Frs2, Golgb1, Gspt2, Gtf3c3, Gtf3c4, Heatr5b, Hectd1, Hif1an, Hltf, Hmg20a, Ice1, Ift70a1, Ift70a2, Ift70b, Impact, Ing3, Ino80,
Ipo9, Ipp, Ireb2, Kansl2, Kat14, Kbtbd6, Kbtbd7, Kctd18, Kdm3b, Kdm4a, Kif20b, Klhdc10, Klhl12, Klhl20, Klhl9, Krit1, Krr1, Lancl1, Ltn1, Lyrm2, Map2k4, Masp2, Mblac2, Med1, Mettl14,
Mga, Mocs3, Mrfap1, Mrm2, Mterf1a, Mterf1b, Mtmr4, Mtnap1, Mtx3, Ncoa6, Neo1, Nme6, Nol11, Nsd1, Nup133, Palb2, Paxip1, Pdpk1, Phaf1, Phax, Pik3c3, Pik3r4, Pkn2, Pofut1, Polh,
Polr3c, Ppp1r8, Prmt6, Psmd5, Ptcd2, Pus7l, Qng1, Rad17, Ralgapb, Rasa1, Rbbp4, Rbbp5, Rcbtb1, Rfc1, Rmp64, Rprd2, Sap30l, Saxo6, Scaf8, Scyl3, Sephs1, Setd2, Setdb1, Sin3a, Slc24a1,
Slc25a46, Slc30a9, Slc67a2, Smc3, Smcr8, Snrnp200, Socs6, Son, Sos2, Spg11, Sprtn, Srr, Taf2, Taok3, Tasor, Tasor2, Tbc1d14, Tbccd1, Tfcp2, Tgfbrap1, Tgs1, Tirap, Tmed8, Tmem184c, Togaram1,
Topbp1, Tpr, Trappc11, Trappc8, Trim21, Trim32, Trub1, Ttf1, Tubgcp3, Uba3, Uprt, Usf3, Usp1, Utp14a, Utp14b, Virma, Vps11, Washc5, Ylpm1, Zbed3, Zbtb14, Zbtb24, Zbtb40, Zbtb49, Zc3h13,
Zcchc4, Zfp112, Zfp180, Zfp287, Zfp3, Zfp317, Zfp322a, Zfp329, Zfp384, Zfp39, Zfp426, Zfp507, Zfp551, Zfp592, Zfp641, Zfp65, Zfp661, Zfp689, Zfp74, Zfp740, Zfp763, Zfp780b, Zfp790, Zfy1, Zfy2,
Zik1, Zkscan2, Zkscan3, Zkscan4, Zkscan5, Zscan12, Zscan21, Zscan25, Zscan29, Zzz3
